# regulation of protein processing

Organism: Gallus gallus
Source: Gene Ontology annotations
Aspect: biological process
Evidence codes: IEA electronic annotation

Any process that modulates the frequency, rate or extent of protein processing, a protein maturation process achieved by the cleavage of a peptide bond or bonds within a protein.

Genes annotated directly (1):
- RNF139 (ring finger protein 139): involved in, IEA

Further genes annotated to more specific terms (15):
- ANXA2 (annexin A2)
- BAG2 (BAG cochaperone 2)
- CCBE1 (collagen and calcium binding EGF domains 1)
- CHAC1 (ChaC glutathione specific gamma-glutamylcyclotransferase 1)
- CTSZ (cathepsin Z)
- FGF2 (fibroblast growth factor 2)
- GAS1 (growth arrest specific 1)
- GSN (gelsolin)
- LOC423176 (astacin like metalloendopeptidase 1)
- LRRK2 (leucine rich repeat kinase 2)
- MELTF (melanotransferrin)
- MYH9 (myosin, heavy chain 9, non-muscle)
- RHBDD1 (rhomboid domain containing 1)
- SERPINF2 (serpin family F member 2)
- THBS1 (thrombospondin 1)

Identifier: GO:0070613
Synonyms: regulation of protein maturation by peptide bond cleavage
Parent terms: is a regulation of proteolysis; is a regulation of protein maturation
Regulates: regulates protein processing
Child terms with annotated genes: regulation of plasminogen activation (6); positive regulation of protein processing (9); negative regulation of protein processing (6); regulation of protein processing in phagocytic vesicle (2)
